GO term: positive regulation of eosinophil chemotaxis
Species: Rattus norvegicus
Database: Gene Ontology annotations
Description: Any process that activates or increases the frequency, rate or extent of eosinophil chemotaxis.
Identifier: GO:2000424
Parent terms: is a positive regulation of granulocyte chemotaxis; is a positive regulation of eosinophil migration; is a regulation of eosinophil chemotaxis
Regulates: positively regulates eosinophil chemotaxis
Aspect: biological process
Evidence codes: IDA direct assay; ISO sequence orthology

Genes annotated directly (2):
- Dapk2 (death-associated protein kinase 2): involved in, ISO
- Il4 (interleukin 4): involved in, IDA PMID:11071660
